AFIMOXIFENE
Homo sapiens, Probes & Drugs

Targets (18):
- ALDH1A1 (aldehyde dehydrogenase 1 family member A1): biochemical pActivity 4.4
- CYP3A4 (cytochrome P450 family 3 subfamily A member 4): biochemical pActivity 4.6
- ESR1 (estrogen receptor 1): modulator; biochemical pActivity 8.54; cellular pActivity 8.38
- ESR2 (estrogen receptor 2): biochemical pActivity 8.44; cellular pActivity 7.4
- ESRRA (estrogen related receptor alpha): inhibitor
- ESRRG (estrogen related receptor gamma): antagonist; drug target
- FFP: biochemical pActivity 4.4
- FTL (ferritin light chain): biochemical pActivity 4.5
- HIF1A (hypoxia inducible factor 1 subunit alpha): biochemical pActivity 4.1
- KDM4E (lysine demethylase 4E): biochemical pActivity 4.6
- KMT2A (lysine methyltransferase 2A): biochemical pActivity 5.0
- LEF: biochemical pActivity 4.5
- LMNA (lamin A/C): biochemical pActivity 4.5
- MAPT (microtubule associated protein tau): biochemical pActivity 4.9
- MEN1 (menin 1): biochemical pActivity 5.0
- NPSR1 (neuropeptide S receptor 1): biochemical pActivity 5.0
- RORC (RAR related orphan receptor C): biochemical pActivity 4.62
- TP53 (tumor protein p53): biochemical pActivity 4.5
